cataract 41
Homo sapiens, Alliance of Genome Resources disease annotations

A cataract that has material basis in heterozygous mutation in the WFS1 gene on chromosome 4p16.

Identifier: DOID:0110241
Synonyms: Cataract 41, Congenital Nuclear Type; Cataract, Nuclear Total; CTRCT41
Parent terms: is a autosomal dominant disease; is a cataract
Evidence codes: IAGP association of genotype and phenotype

Associated genes (1):
- WFS1 (wolframin ER transmembrane glycoprotein): implicated, IAGP
